Curated Gene Ontology annotations of one organism
Evidence codes: EXP inferred from experiment

chitin synthase activity (molecular function, GO:0004100)
- CHS3 (Chitin synthase 3): enables, EXP PMID:12146758
- CHS4 (Chitin synthase 4): enables, EXP PMID:10569783
- CHS5 (Chitin synthase 5): enables, EXP PMID:19431044; enables, EXP PMID:18992354

plasma membrane (cellular component, GO:0005886)
- CHS5: located in, EXP PMID:18992354; located in, EXP PMID:19431044

Organism: Exophiala dermatitidis NIH/UT8656
